miR-122
Homo sapiens, miRecords validated targets

Validated targets (4):
- SLC7A1 (solute carrier family 7 member 1): PMID 18073344
- GYS1 (glycogen synthase 1): PMID 18073344
- GTF2B (general transcription factor IIB): PMID 18073344
- ALDOA (aldolase, fructose-bisphosphate A): PMID 18073344
